Transcription factor: ZNF91 (zinc finger protein 91)
Species: Homo sapiens
Database: ChEA3, GTEx co-expression library
Content: the 300 genes whose expression follows the factor's most closely across GTEx samples

Co-expressed genes (300):
PPIP5K1, RALGPS1, DOP1A, ZNF793, HECTD4, CNNM4, RPAP2, ZNF721, ZNF493, PATJ, TUBGCP4, NAPEPLD, C2CD5, ZNF248, PTPRR, ZNF382, VN1R1, PKIB, HCN3, PCLO, ZNF605, ANK3, PSD3, CLVS2, PHLPP2,
LUC7L3, STXBP5L, TSC1, GNAI2, NEURL4, ORC4, PCDHGC4, SS18L1, RHOA, NDUFA6-DT, LINC02210, OIP5-AS1, ZFP30, MIR600HG, MADD, MAPK8, DISP2, VWC2, RAB5C, ZC3H8, PAXIP1, CAMK4, STRC, ADAM22, ALS2,
UBN2, KCNC1, PRRT2, GRM1, SRGAP3, PPFIA4, REV1, DENND5B, MKRN2OS, L3MBTL1, EIF4A2, PLSCR3, KRTAP5-AS1, TAS2R4, GLCE, ZNF549, SLC6A7, SRRM4, NBEA, NPTX1, SYT2, SPIRE2, ABLIM1, UNC80, ACVR2B,
CHN2, KLHL3, PDPK1, OTUD3, SCN2A, ZNF607, KCNK1, SLC10A5, PSMD9, ADAM11, CDH18, MAP3K9, KCNK9, ZDHHC21, KCND2, MAPK8IP3, ZNF594, USP45, CCDC175, PKD1, VSX1, ARHGDIA, ZIC5, LPCAT4, RBM4B,
SYNGR1, DIRAS2, GPATCH8, MICAL3, TMEM266, ZNF780B, ZNF510, KLC2, ZIC3, GPR137C, VPS50, ENO2, PAK5, SPIN3, TMEM161B-DT, LINC02693, CALN1, CACNG2, SH3GL2, ABCG4, CNPY1, SHF, ATP6V0E1, MTCL1, RALGAPA1,
FAT2, XKR7, SPHKAP, TRIM67, AKAIN1, KCNA1, ZNF702P, PCDHA5, MIER3, EML5, CKMT1B, KIAA0087, DAB2IP, MAPKBP1, GRIK2, MMP24, MIR124-1HG, CDH22, CAPRIN2, CACNB4, VAMP5, NMNAT2, TRIM3, USP22, ZFYVE28,
C6orf136, ZNF30, CROCCP3, SRRM3, CLSTN1, MYT1, CATSPER2, VPS53, BARHL2, AMER3, ZNF253, TMEM151B, TIAM1, MTCL2, ZIC4, ZNF776, PAXIP1-DT, PANK3, SLC35F4, RAVER2, SLC12A5, PRRC2B, LZTS3, RAB3IP, EN2,
ANKRD26, STXBP1, TMEM145, ZBTB41, PPM1H, RAB15, SLC8A2, DGCR8, CACNA1A, ZNF302, GABRA6, PWAR6, PCDHA8, CELF1, ETV1, SEC31B, CCDC85C, KXD1, ARHGEF33, TFE3, SYT4, RBFOX2, NDRG3, PPP1R3E, GABRD,
CA10, ATP2B2, NCR3LG1, STRCP1, KPNA5, CACNA1B, FSTL5, CELSR3, FXYD5, STARD4-AS1, WSCD2, PAX6, HTR5A, KCTD2, TOGARAM1, TRIM9, CLK4, RIT2, MSN, FGF9, GPX1, MORN1, GRID2, ARHGAP44, MAMDC4,
CAMKK2, NREP, FAN1, SPTBN4, EMP3, ZNF461, CCDC177, DGCR5, MCM3AP-AS1, C20orf204, SYNE1, GPR158, CBLN1, SPG21, KCNJ3, CHD7, MICAL2, RBM42, SEMA4G, POLR2G, GNA11, RBFADN, ZNF540, TINF2, MGAT1,
CARMIL3, SDCBP, ZNF519, NEUROD1, TMC2, BSN, MDGA1, CRAMP1, ADAM20P1, MCF2L, TMEM178A, ZIC2, RABL6, GRM4, LINC00304, GABRB2, KCNT1, LSM14B, ZNF638, NRXN2, MATCAP1, PTPN4, GPRASP1, NISCH, RBFOX3,
POLB, ZNF418, SNAP25, NDRG4, ENTPD6, OR1F1, KIFC2, OPRM1, ZP2, SPTAN1, ASIC3, PLEKHO2, RMND5A, ZNF528, ZNF785, NEUROD2, PNISR, EPM2AIP1, TRANK1, SMG1, TMEM120B, BTBD3, LINC02054, PCDHA2, PLEKHA6
